Organism: Homo sapiens
Source: MSigDB 2026.2.Hs, GO biological process

Members (9):
- OPRK1 (opioid receptor kappa 1)
- CARTPT (CART prepropeptide)
- SLC6A4 (solute carrier family 6 member 4)
- NTSR1 (neurotensin receptor 1)
- SLC1A1 (solute carrier family 1 member 1)
- GRIA1 (glutamate ionotropic receptor AMPA type subunit 1)
- TACR3 (tachykinin receptor 3)
- GRM5 (glutamate metabotropic receptor 5)
- SIGMAR1 (sigma receptor chaperone 1)

Gene set: GOBP_CONDITIONED_PLACE_PREFERENCE
conditioned place preference
Exact source: GO:1990708
